heme biosynthetic process
Xenopus tropicalis, Gene Ontology annotations

The chemical reactions and pathways resulting in the formation of heme, any compound of iron complexed in a porphyrin (tetrapyrrole) ring, from less complex precursors.

Identifier: GO:0006783
Synonyms: haem biosynthesis; haem biosynthetic process; heme anabolism; heme biosynthesis; heme formation; heme synthesis
Parent terms: is a porphyrin-containing compound biosynthetic process; is a heme metabolic process; is a pigment biosynthetic process
Child terms with annotated genes: heme A biosynthetic process (2); heme B biosynthetic process (2)
Aspect: biological process
Evidence codes: IBA biological aspect of ancestor; IEA electronic annotation; ISS sequence or structural similarity

Genes annotated directly (5):
- atp5if1 (ATP synthase inhibitory factor subunit 1): acts upstream of or within, ISS
- cpox (coproporphyrinogen oxidase): acts upstream of or within, IEA
- fech (ferrochelatase): acts upstream of or within, IEA | involved in, IBA
- cox10 (cytochrome c oxidase assembly factor heme A:farnesyltransferase COX10): acts upstream of or within, IEA
- flvcr1 (FLVCR choline and heme transporter 1): acts upstream of or within, IEA

Genes annotated directly: involved in, IBA (7):
alad, alas1, alas2, hmbs, ppox, tmem14c, urod

Further genes annotated to more specific terms (2):
- cox15 (cytochrome c oxidase assembly homolog COX15)
- uros (uroporphyrinogen III synthase)
